Organism: Homo sapiens
Source: ChEA3 tissue library, prostate
Content: genes co-expressed with the factor in samples of this tissue

Co-expressed genes (300):
PLCZ1, SLC12A5, STUM, RP1-276J11.3, UGT1A11P, RBMXL3, RP11-259G18.3, CTD-3107M8.1, SLC7A5P2, ZFHX3, RP1-313L4.4, RASD1, ZDHHC8BP, AL513122.1, ADCY9, PGBD4P6, KB-1269D1.8, RP11-432M8.15, RP11-578F21.2, SP5, JUND, RP11-49K24.9, AC005336.5, AMDHD1, USP17L23,
LRRC26, SLC38A9, RAC1P1, SGO1P2, ACTBP6, U82671.8, GHC-1077H7.2, MYLKP1, ZNF75A, JPH4, TOB2, RP11-192H23.4, HELZ2, RBM11P1, HMCN2, RP11-112L18.1, TUBB4BP6, AC007237.2, RP11-486E2.1, IRS1, OR5AN1, SLC25A15P2, SOX14, PKD1P1, RP3-431A14.4,
RP1-169K13.3, ADGRA2, JUNB, SIGLEC1, FBXL8, RP11-184C23.4, RP11-958N24.1, FABP7P2, REPS2, ATOH1, ANPEP, SLC5A8, BBS5, MNX1, NR4A1, SEMA4G, FURIN, TAPBP, TRAV30, HNRNPRP2, TMEM121B, CCDC188, EMILIN1, ANO7, USP17L24,
USP17L25, USP17L26, RP11-152F13.13, IRS2, PKNOX2, RP11-337A23.5, DUTP5, KRT8P42, OR2T10, RP11-45M22.4, WHRN, SRF, PIP5K1C, OR10A3, AC073464.4, GRAMD4P6, RHOB, SIDT2, AC093166.4, CABIN1, AC255361.1, TMEM114, CUL4AP1, PTCHD3P2, RP5-1136G2.1,
FOXP4, CEBPD, CHRNA2, CH507-42P11.8, JPH2, EGR3, CES5AP1, MICOS10-NBL1, TRPM4, PKD1, AC005040.3, TOM1L2, IGKV3D-31, SLC45A3, OR6K6, GREB1, QTRT1P1, KB-1125A3.13, RPL29P2, GALNT17, CACNA1H, AC005077.14, DTX2P1, CTD-3187F8.12, CSPG4,
IGSF9B, SHROOM2, ADRA2C, SPDEF, BICRA, FAM90A14, METTL21A, AC118758.1, RP11-5A19.5, OR4D5, ARL2BPP7, PER1, PSD4, DMRTC1B, PTPRS, PKD1P6, RPL3P6, POLR3KP2, EXD3, SYT7, HMGB1P25, FLNA, MON1B, NLRC5, KLF2,
PLEKHO2, APBA3, ACTL10, TAF1C, SRD5A3P1, P2RX1, RP11-378I6.2, CYBC1, TSC22D4, ZDHHC8, BCAM, ZC3H4, CACNG4, TNRC18, RP11-132E11.4, KDM4B, LTBP4, MS4A4E, PTGIS, PTPRN2, TNXB, AC138647.1, FOXF1, NATD1, FAM43A,
CSRNP1, TUBGCP6, DUSP15, PIGQ, HADHAP1, CKM, CASTOR2, ADAM33, RNASE10, AXIN2, DOC2B, SPEG, ZNF837, ESCO1, SIPA1L3, MTND4P18, HSF4, ARHGAP1, PLXNB2, PTP4A3, AL590235.1, SLC25A42, PRR12, PABIR3, NECTIN2,
OR7A11P, RP11-274B21.3, C15orf40, RP5-877J2.1, RP11-147I11.1, MYO15B, ACOX3, C2orf72, FOSL2, CST9LP1, SLC12A9, MIDN, MEF2D, NACC2, NR4A3, LRATD1, ERBB2, PNCK, CBX7, IDUA, RAB11FIP5, SETD1B, SLC22A17, GSG1L, B3GAT1,
SYVN1, OR8H3, BRD7P4, NPDC1, FAIM2, MYL12BP3, UBALD1, GTF3C1, NISCH, FBRSL1, HSPA1B, IRF7, CICP14, TP53INP2, PIM3, ARHGEF17, TTYH3, NCKAP5L, ZBTB4, OR4H12P, FOXA3, ZC3H7B, AQP7P2, FAM166AP6, VEGFA,
GHDC, VWA1, SPHK2, CREB3L1, AC006328.9, KIAA0513, PLIN4, TMEM268, DMWD, KRTAP4-9, USP17L22, GAK, ZNF341, LA16C-431H6.6, SORBS3, TBKBP1, MLLT6, SNRPCP4, C11orf96, HIC1, CBFA2T3, AC092646.1, RP11-146E23.2, PML, ENPP7P6,
VMAC, LIMS2, PCDHGA12, EPN1, ZNRF3, RP11-126O22.9, SOX13, GTPBP1, KLHL26, RAB28P2, TEAD3, HSPA1A, XXYAC-YM21GA2.1, ZBTB47, ARID5A, MZF1, RP11-126O22.8, FBRS, KMT2B, SUFU, SLC7A8, KLHL25, RP11-552J9.6, BAHCC1, ULK1

Transcription factor: FEZF2 (FEZ family zinc finger 2)
